# Anophthalmos

Organism: Homo sapiens
Source: Harmonizome dataset DisGeNET Gene-Disease Associations
Set type: disease
Association: gene-disease associations curated from genetic association studies
Measurement: genetic association by data aggregation from genome-wide association and other genetic association studies

Genes (87):
ALDH1A3, ASXL1, AVP, B3GALNT2, B3GNT1, B9D1, B9D2, BCOR, BMP4, CC2D2A, CDK5RAP2, CEP290, CEP55, CHD7, COL4A1, COX7B, CRPPA, CSPP1, DAG1, FANCB, FKRP, FKTN, FOXC1, FOXE3, FRAS1,
FREM1, FREM2, GDF6, GH1, GJA8, GLI2, GRIP1, HCCS, HSP90AA1, HYLS1, IGF1, KIF11, KIF7, KITLG, LARGE1, LHX2, MAB21L2, MITF, MKS1, NAA10, NDP, NDUFB11, OTX2, PAX6, POMGNT1,
POMGNT2, POMK, POMT1, POMT2, PORCN, RARB, RAX, RBM24, RBP4, RPGRIP1, RPGRIP1L, RXYLT1, SEMA3E, SH2B1, SIX6, SKI, SLC39A4, SMCHD1, SMOC1, SOX2, SOX3, STRA6, TCF3, TCOF1, TCTN2,
TEX11, TFAP2A, TMEM107, TMEM216, TMEM231, TMEM67, TMX3, VAX1, VAX2, VSX2, WDPCP, YAP1

Link: https://www.disgenet.org/browser/0/1/0/C0003119
